Organism: Homo sapiens
Source: Gene Ontology annotations
Aspect: molecular function
Evidence codes: IDA direct assay; NAS non-traceable author statement

Genes annotated directly (1):
- CD4 (CD4 molecule): enables, IDA PMID:24942581

Complexes and other annotated entities (1):
- Interleukin-16 receptor-ligand complex: enables, NAS PMID:9422780

GO term: interleukin-16 receptor activity
Combining with interleukin-16 and transmitting the signal from one side of the membrane to the other to initiate a change in cell activity.
Identifier: GO:0042012
Synonyms: IL-16 receptor activity; IL-16R
Parent terms: is a cytokine receptor activity
